negative regulation of post-transcriptional gene silencing by regulatory ncRNA
Arabidopsis thaliana, Gene Ontology annotations

Any process that stops, prevents or reduces the frequency, rate or extent of post-transcriptional gene silencing by RNA.

Identifier: GO:1900369
Synonyms: down regulation of RNA interference; down regulation of RNAi; down-regulation of RNA interference; down-regulation of RNAi; downregulation of RNA interference; downregulation of RNAi
Parent terms: is a negative regulation of post-transcriptional gene silencing; is a negative regulation of gene silencing by regulatory ncRNA; is a regulation of post-transcriptional gene silencing by regulatory ncRNA
Regulates: negatively regulates regulatory ncRNA-mediated post-transcriptional gene silencing
Aspect: biological process
Evidence codes: IGI genetic interaction

Genes annotated directly (3):
- AT2G45620 (Nucleotidyltransferase family protein): acts upstream of or within, IGI with ERF6 PMID:31076735
- CPL3: acts upstream of or within, IGI with ERF6 PMID:31076735
- RST1 (ARM repeat superfamily protein): acts upstream of or within, IGI with ERF6 PMID:31076735
